# borate transport

Organism: Rattus norvegicus
Source: Gene Ontology annotations
Aspect: biological process
Evidence codes: IEA electronic annotation; ISO sequence orthology

The directed movement of borate into, out of or within a cell, or between cells, by means of some agent such as a transporter or pore. Borate is the anion (BO3)3-; boron is a group 13 element, with properties which are borderline between metals and non-metals.

Genes annotated directly (1):
- Slc4a11 (solute carrier family 4 member 11): involved in, IEA; ISO

Identifier: GO:0046713
Parent terms: is a inorganic anion transport
Child terms with annotated genes: borate transmembrane transport (1)
